# PAX6 (paired box 6)

Organism: Homo sapiens
Source: DoRothEA
Confidence scale: A (highest, curated) to E (lowest, predicted from motifs or co-expression)

Confidence A, negative mode of regulation (1):
PDHX

Confidence A, positive mode of regulation (12):
- CTNND2 (catenin delta 2)
- NECAB2 (N-terminal EF-hand calcium binding protein 2)
- ITGA5 (integrin subunit alpha 5)
- KRT12 (keratin 12)
- NANOG (Nanog homeobox)
- PCSK1 (proprotein convertase subtilisin/kexin type 1)
- ITGB1 (integrin subunit beta 1)
- GCK (glucokinase)
- MET (MET proto-oncogene, receptor tyrosine kinase)
- OLFM3 (olfactomedin 3)
- POU5F1 (POU class 5 homeobox 1)
- MMP2 (matrix metallopeptidase 2)
